rno-miR-144-5p
Rattus norvegicus, miRDB v6.0

Method: targets predicted by MirTarget, scored from 50 to 100; a score above 80 is most likely real

Predicted targets, score 80 to 90 (12):
Adgrl4, Atp6v1c1, Ccl12, Dram2, Fam120a, Fem1c, Gimd1, Gria2, Grin1, Spart, Taf1, Xrn1

Predicted targets, score 90 to 100 (7):
- Gdap1 (ganglioside-induced differentiation-associated-protein 1)
- Hic1 (HIC ZBTB transcriptional repressor 1)
- Smarca2 (SWI/SNF related BAF chromatin remodeling complex subunit ATPase 2)
- Sptssa (serine palmitoyltransferase, small subunit A)
- Taf5 (TATA-box binding protein associated factor 5)
- Tfg (trafficking from ER to golgi regulator)
- Tmem69 (transmembrane protein 69)
